GO term: cellular response to nutrient
Species: Homo sapiens
Database: Gene Ontology annotations
Description: Any process that results in a change in state or activity of a cell (in terms of movement, secretion, enzyme production, gene expression, etc.) as a result of a nutrient stimulus.
Identifier: GO:0031670
Parent terms: is a response to nutrient; is a cellular response to nutrient levels; is a cellular response to chemical stimulus
Child terms with annotated genes: carbon catabolite regulation of transcription (3); cellular response to methionine (5); cellular response to vitamin (23)
Aspect: biological process
Evidence codes: IDA direct assay; IEA electronic annotation; IMP mutant phenotype; ISS sequence or structural similarity

Genes annotated directly (9):
- CDKN2B (cyclin dependent kinase inhibitor 2B): involved in, IMP PMID:17597576
- CSNK1A1 (casein kinase 1 alpha 1): involved in, IDA PMID:22017875; IDA PMID:22017877
- HAL (histidine ammonia-lyase): involved in, IEA
- LPL (lipoprotein lipase): involved in, ISS (occurs in liver); IEA
- MTOR (mechanistic target of rapamycin kinase): involved in, IDA PMID:22017875; IDA PMID:22017876; IDA PMID:22017877
- PDK2 (pyruvate dehydrogenase kinase 2): involved in, ISS; IEA
- PLD1 (phospholipase D1): involved in, IDA PMID:25936805
- RPS6KB1 (ribosomal protein S6 kinase B1): involved in, IDA PMID:22017876
- XBP1 (X-box binding protein 1): involved in, ISS

Further genes annotated to more specific terms (30):
- CDON (cell adhesion associated, oncogene regulated)
- VDR (vitamin D receptor)
- SAMTOR (S-adenosylmethionine sensor upstream of mTORC1)
- CASR (calcium sensing receptor)
- PHEX (phosphate regulating endopeptidase X-linked)
- MDM2 (MDM2 proto-oncogene)
- MAT2A (methionine adenosyltransferase 2A)
- MIR125B1 (microRNA 125b-1)
- GAS6 (growth arrest specific 6)
- CYP24A1 (cytochrome P450 family 24 subfamily A member 1)
- FES (FES proto-oncogene, tyrosine kinase)
- SRF (serum response factor)
- SFRP1 (secreted frizzled related protein 1)
- NCOA1 (nuclear receptor coactivator 1)
- USF1 (upstream transcription factor 1)
- FOLR1 (folate receptor alpha)
- POSTN (periostin)
- FOLR2 (folate receptor beta)
- PRMT1 (protein arginine methyltransferase 1)
- PIM1 (Pim-1 proto-oncogene, serine/threonine kinase)
- BGLAP (bone gamma-carboxyglutamate protein)
- FOLR3 (folate receptor gamma)
- COL1A1 (collagen type I alpha 1 chain)
- NCOA3 (nuclear receptor coactivator 3)
- GDAP1 (ganglioside induced differentiation associated protein 1)
- FGF23 (fibroblast growth factor 23)
- PENK (proenkephalin)
- CYP27B1 (cytochrome P450 family 27 subfamily B member 1)
- NFE2L2 (NFE2 like bZIP transcription factor 2)
- LEP (leptin)
